Organism: Mus musculus
Source: miEAA, GO Annotations mature

microRNAs (4):
mmu-miR-103-3p, mmu-miR-107-3p, mmu-miR-143-3p, mmu-miR-7a-5p

microRNA set: negative regulation of insulin receptor signaling pathway (GO:0046627)
